Organism: Homo sapiens
Source: GTRD 20.06 (part 8 of 17)
Method: at least one ChIP-seq meta-cluster of the factor in the promoter, -1000 to +100 bp from the transcription start site

Bound genes, continued:
ENSG00000255776, ENSG00000255780, ENSG00000255786, ENSG00000255790, ENSG00000255819, ENSG00000255835, ENSG00000255864, ENSG00000255866, ENSG00000255872, ENSG00000255875, ENSG00000255883, ENSG00000255885, ENSG00000255892, ENSG00000255899, ENSG00000255900, ENSG00000255909, ENSG00000255910, ENSG00000255916, ENSG00000255919, ENSG00000255921, ENSG00000255933, ENSG00000255947, ENSG00000255949, ENSG00000255951, ENSG00000255958,
ENSG00000255965, ENSG00000255966, ENSG00000255967, ENSG00000255968, ENSG00000255973, ENSG00000255983, ENSG00000255992, ENSG00000256004, ENSG00000256007, ENSG00000256028, ENSG00000256030, ENSG00000256035, ENSG00000256044, ENSG00000256073, ENSG00000256077, ENSG00000256081, ENSG00000256083, ENSG00000256098, ENSG00000256100, ENSG00000256103, ENSG00000256108, ENSG00000256128, ENSG00000256134, ENSG00000256151, ENSG00000256155,
ENSG00000256157, ENSG00000256159, ENSG00000256164, ENSG00000256167, ENSG00000256171, ENSG00000256176, ENSG00000256181, ENSG00000256189, ENSG00000256196, ENSG00000256206, ENSG00000256209, ENSG00000256211, ENSG00000256221, ENSG00000256222, ENSG00000256237, ENSG00000256248, ENSG00000256262, ENSG00000256271, ENSG00000256276, ENSG00000256280, ENSG00000256282, ENSG00000256283, ENSG00000256292, ENSG00000256310, ENSG00000256311,
ENSG00000256342, ENSG00000256343, ENSG00000256346, ENSG00000256347, ENSG00000256350, ENSG00000256351, ENSG00000256353, ENSG00000256371, ENSG00000256372, ENSG00000256377, ENSG00000256385, ENSG00000256393, ENSG00000256407, ENSG00000256417, ENSG00000256420, ENSG00000256448, ENSG00000256450, ENSG00000256464, ENSG00000256465, ENSG00000256482, ENSG00000256500, ENSG00000256502, ENSG00000256514, ENSG00000256540, ENSG00000256557,
ENSG00000256566, ENSG00000256582, ENSG00000256591, ENSG00000256594, ENSG00000256615, ENSG00000256627, ENSG00000256632, ENSG00000256633, ENSG00000256640, ENSG00000256646, ENSG00000256650, ENSG00000256661, ENSG00000256667, ENSG00000256673, ENSG00000256681, ENSG00000256704, ENSG00000256708, ENSG00000256709, ENSG00000256717, ENSG00000256720, ENSG00000256721, ENSG00000256725, ENSG00000256737, ENSG00000256742, ENSG00000256748,
ENSG00000256756, ENSG00000256769, ENSG00000256779, ENSG00000256790, ENSG00000256799, ENSG00000256803, ENSG00000256804, ENSG00000256810, ENSG00000256817, ENSG00000256825, ENSG00000256826, ENSG00000256837, ENSG00000256844, ENSG00000256847, ENSG00000256851, ENSG00000256852, ENSG00000256861, ENSG00000256879, ENSG00000256902, ENSG00000256904, ENSG00000256906, ENSG00000256913, ENSG00000256917, ENSG00000256925, ENSG00000256937,
ENSG00000256943, ENSG00000256948, ENSG00000256950, ENSG00000256951, ENSG00000256953, ENSG00000256966, ENSG00000256969, ENSG00000256972, ENSG00000256975, ENSG00000256982, ENSG00000256984, ENSG00000256986, ENSG00000256987, ENSG00000257021, ENSG00000257037, ENSG00000257048, ENSG00000257052, ENSG00000257060, ENSG00000257062, ENSG00000257065, ENSG00000257074, ENSG00000257078, ENSG00000257114, ENSG00000257119, ENSG00000257125,
ENSG00000257126, ENSG00000257129, ENSG00000257135, ENSG00000257137, ENSG00000257139, ENSG00000257146, ENSG00000257155, ENSG00000257159, ENSG00000257169, ENSG00000257179, ENSG00000257191, ENSG00000257198, ENSG00000257199, ENSG00000257225, ENSG00000257228, ENSG00000257231, ENSG00000257246, ENSG00000257252, ENSG00000257254, ENSG00000257275, ENSG00000257287, ENSG00000257288, ENSG00000257292, ENSG00000257296, ENSG00000257302,
ENSG00000257303, ENSG00000257319, ENSG00000257327, ENSG00000257331, ENSG00000257342, ENSG00000257345, ENSG00000257355, ENSG00000257359, ENSG00000257360, ENSG00000257364, ENSG00000257376, ENSG00000257379, ENSG00000257384, ENSG00000257389, ENSG00000257390, ENSG00000257402, ENSG00000257404, ENSG00000257405, ENSG00000257408, ENSG00000257411, ENSG00000257415, ENSG00000257426, ENSG00000257433, ENSG00000257464, ENSG00000257465,
ENSG00000257476, ENSG00000257477, ENSG00000257488, ENSG00000257489, ENSG00000257497, ENSG00000257503, ENSG00000257512, ENSG00000257520, ENSG00000257526, ENSG00000257531, ENSG00000257545, ENSG00000257558, ENSG00000257564, ENSG00000257569, ENSG00000257570, ENSG00000257576, ENSG00000257580, ENSG00000257582, ENSG00000257599, ENSG00000257604, ENSG00000257611, ENSG00000257622, ENSG00000257624, ENSG00000257635, ENSG00000257643,
ENSG00000257649, ENSG00000257657, ENSG00000257658, ENSG00000257664, ENSG00000257666, ENSG00000257668, ENSG00000257674, ENSG00000257680, ENSG00000257681, ENSG00000257683, ENSG00000257687, ENSG00000257718, ENSG00000257723, ENSG00000257763, ENSG00000257767, ENSG00000257773, ENSG00000257777, ENSG00000257800, ENSG00000257802, ENSG00000257803, ENSG00000257808, ENSG00000257818, ENSG00000257820, ENSG00000257823, ENSG00000257825,
ENSG00000257830, ENSG00000257839, ENSG00000257847, ENSG00000257848, ENSG00000257852, ENSG00000257865, ENSG00000257875, ENSG00000257878, ENSG00000257883, ENSG00000257884, ENSG00000257894, ENSG00000257896, ENSG00000257906, ENSG00000257912, ENSG00000257921, ENSG00000257924, ENSG00000257935, ENSG00000257941, ENSG00000257953, ENSG00000257954, ENSG00000257956, ENSG00000257966, ENSG00000257985, ENSG00000257991, ENSG00000257994,
ENSG00000258010, ENSG00000258011, ENSG00000258012, ENSG00000258016, ENSG00000258017, ENSG00000258018, ENSG00000258026, ENSG00000258033, ENSG00000258036, ENSG00000258038, ENSG00000258048, ENSG00000258051, ENSG00000258064, ENSG00000258071, ENSG00000258072, ENSG00000258074, ENSG00000258077, ENSG00000258082, ENSG00000258086, ENSG00000258101, ENSG00000258104, ENSG00000258114, ENSG00000258117, ENSG00000258120, ENSG00000258125,
ENSG00000258128, ENSG00000258130, ENSG00000258148, ENSG00000258153, ENSG00000258159, ENSG00000258168, ENSG00000258173, ENSG00000258175, ENSG00000258179, ENSG00000258184, ENSG00000258186, ENSG00000258197, ENSG00000258202, ENSG00000258215, ENSG00000258224, ENSG00000258225, ENSG00000258230, ENSG00000258233, ENSG00000258244, ENSG00000258251, ENSG00000258253, ENSG00000258256, ENSG00000258271, ENSG00000258282, ENSG00000258284,
ENSG00000258285, ENSG00000258288, ENSG00000258290, ENSG00000258300, ENSG00000258301, ENSG00000258304, ENSG00000258311, ENSG00000258316, ENSG00000258325, ENSG00000258332, ENSG00000258336, ENSG00000258352, ENSG00000258357, ENSG00000258368, ENSG00000258373, ENSG00000258375, ENSG00000258376, ENSG00000258380, ENSG00000258381, ENSG00000258384, ENSG00000258402, ENSG00000258404, ENSG00000258411, ENSG00000258417, ENSG00000258425,
ENSG00000258427, ENSG00000258440, ENSG00000258445, ENSG00000258446, ENSG00000258457, ENSG00000258461, ENSG00000258462, ENSG00000258463, ENSG00000258465, ENSG00000258469, ENSG00000258474, ENSG00000258476, ENSG00000258477, ENSG00000258482, ENSG00000258491, ENSG00000258493, ENSG00000258500, ENSG00000258503, ENSG00000258504, ENSG00000258507, ENSG00000258511, ENSG00000258513, ENSG00000258524, ENSG00000258527, ENSG00000258529,
ENSG00000258531, ENSG00000258535, ENSG00000258536, ENSG00000258537, ENSG00000258539, ENSG00000258549, ENSG00000258552, ENSG00000258556, ENSG00000258557, ENSG00000258560, ENSG00000258563, ENSG00000258565, ENSG00000258566, ENSG00000258568, ENSG00000258569, ENSG00000258570, ENSG00000258578, ENSG00000258581, ENSG00000258582, ENSG00000258590, ENSG00000258591, ENSG00000258592, ENSG00000258595, ENSG00000258599, ENSG00000258605,
ENSG00000258611, ENSG00000258620, ENSG00000258623, ENSG00000258624, ENSG00000258627, ENSG00000258629, ENSG00000258633, ENSG00000258636, ENSG00000258648, ENSG00000258650, ENSG00000258653, ENSG00000258655, ENSG00000258658, ENSG00000258665, ENSG00000258666, ENSG00000258668, ENSG00000258671, ENSG00000258674, ENSG00000258675, ENSG00000258677, ENSG00000258679, ENSG00000258680, ENSG00000258689, ENSG00000258690, ENSG00000258691,
ENSG00000258692, ENSG00000258694, ENSG00000258704, ENSG00000258707, ENSG00000258711, ENSG00000258718, ENSG00000258726, ENSG00000258728, ENSG00000258734, ENSG00000258737, ENSG00000258739, ENSG00000258740, ENSG00000258741, ENSG00000258743, ENSG00000258746, ENSG00000258748, ENSG00000258752, ENSG00000258754, ENSG00000258759, ENSG00000258774, ENSG00000258777, ENSG00000258778, ENSG00000258785, ENSG00000258790, ENSG00000258793,
ENSG00000258796, ENSG00000258802, ENSG00000258806, ENSG00000258810, ENSG00000258813, ENSG00000258815, ENSG00000258826, ENSG00000258829, ENSG00000258851, ENSG00000258854, ENSG00000258856, ENSG00000258863, ENSG00000258864, ENSG00000258870, ENSG00000258881, ENSG00000258886, ENSG00000258887, ENSG00000258892, ENSG00000258893, ENSG00000258895, ENSG00000258896, ENSG00000258897, ENSG00000258900, ENSG00000258901, ENSG00000258915,
ENSG00000258917, ENSG00000258924, ENSG00000258930, ENSG00000258941, ENSG00000258944, ENSG00000258948, ENSG00000258952, ENSG00000258955, ENSG00000258956, ENSG00000258957, ENSG00000258959, ENSG00000258963, ENSG00000258964, ENSG00000258967, ENSG00000258968, ENSG00000258970, ENSG00000258971, ENSG00000258981, ENSG00000258982, ENSG00000258983, ENSG00000258989, ENSG00000258990, ENSG00000258998, ENSG00000258999, ENSG00000259003,
ENSG00000259010, ENSG00000259013, ENSG00000259020, ENSG00000259021, ENSG00000259022, ENSG00000259023, ENSG00000259047, ENSG00000259051, ENSG00000259053, ENSG00000259054, ENSG00000259059, ENSG00000259060, ENSG00000259064, ENSG00000259066, ENSG00000259068, ENSG00000259074, ENSG00000259078, ENSG00000259079, ENSG00000259080, ENSG00000259084, ENSG00000259086, ENSG00000259088, ENSG00000259093, ENSG00000259098, ENSG00000259099,
ENSG00000259100, ENSG00000259106, ENSG00000259109, ENSG00000259115, ENSG00000259117, ENSG00000259121, ENSG00000259122, ENSG00000259130, ENSG00000259132, ENSG00000259136, ENSG00000259142, ENSG00000259144, ENSG00000259155, ENSG00000259157, ENSG00000259161, ENSG00000259164, ENSG00000259167, ENSG00000259171, ENSG00000259180, ENSG00000259191, ENSG00000259192, ENSG00000259195, ENSG00000259196, ENSG00000259201, ENSG00000259205,
ENSG00000259215, ENSG00000259217, ENSG00000259221, ENSG00000259227, ENSG00000259228, ENSG00000259232, ENSG00000259235, ENSG00000259238, ENSG00000259241, ENSG00000259242, ENSG00000259244, ENSG00000259246, ENSG00000259251, ENSG00000259257, ENSG00000259258, ENSG00000259265, ENSG00000259269, ENSG00000259270, ENSG00000259273, ENSG00000259275, ENSG00000259279, ENSG00000259280, ENSG00000259285, ENSG00000259286, ENSG00000259288,
ENSG00000259296, ENSG00000259301, ENSG00000259304, ENSG00000259308, ENSG00000259315, ENSG00000259316, ENSG00000259317, ENSG00000259318, ENSG00000259319, ENSG00000259320, ENSG00000259322, ENSG00000259338, ENSG00000259339, ENSG00000259341, ENSG00000259342, ENSG00000259346, ENSG00000259347, ENSG00000259348, ENSG00000259349, ENSG00000259350, ENSG00000259353, ENSG00000259354, ENSG00000259356, ENSG00000259363, ENSG00000259367,
ENSG00000259369, ENSG00000259370, ENSG00000259372, ENSG00000259374, ENSG00000259375, ENSG00000259378, ENSG00000259380, ENSG00000259381, ENSG00000259389, ENSG00000259393, ENSG00000259404, ENSG00000259405, ENSG00000259409, ENSG00000259413, ENSG00000259416, ENSG00000259421, ENSG00000259424, ENSG00000259430, ENSG00000259433, ENSG00000259440, ENSG00000259441, ENSG00000259459, ENSG00000259461, ENSG00000259464, ENSG00000259466,
ENSG00000259467, ENSG00000259474, ENSG00000259475, ENSG00000259477, ENSG00000259489, ENSG00000259490, ENSG00000259493, ENSG00000259496, ENSG00000259498, ENSG00000259512, ENSG00000259513, ENSG00000259521, ENSG00000259522, ENSG00000259531, ENSG00000259532, ENSG00000259533, ENSG00000259544, ENSG00000259550, ENSG00000259555, ENSG00000259556, ENSG00000259557, ENSG00000259558, ENSG00000259560, ENSG00000259562, ENSG00000259564,
ENSG00000259565, ENSG00000259569, ENSG00000259570, ENSG00000259572, ENSG00000259577, ENSG00000259579, ENSG00000259580, ENSG00000259581, ENSG00000259585, ENSG00000259586, ENSG00000259592, ENSG00000259595, ENSG00000259602, ENSG00000259603, ENSG00000259608, ENSG00000259609, ENSG00000259615, ENSG00000259621, ENSG00000259630, ENSG00000259632, ENSG00000259635, ENSG00000259637, ENSG00000259641, ENSG00000259652, ENSG00000259655,
ENSG00000259657, ENSG00000259661, ENSG00000259664, ENSG00000259665, ENSG00000259669, ENSG00000259670, ENSG00000259675, ENSG00000259678, ENSG00000259685, ENSG00000259686, ENSG00000259687, ENSG00000259688, ENSG00000259691, ENSG00000259692, ENSG00000259695, ENSG00000259699, ENSG00000259700, ENSG00000259702, ENSG00000259703, ENSG00000259709, ENSG00000259712, ENSG00000259717, ENSG00000259720, ENSG00000259723, ENSG00000259725,
ENSG00000259734, ENSG00000259738, ENSG00000259750, ENSG00000259753, ENSG00000259763, ENSG00000259775, ENSG00000259781, ENSG00000259784, ENSG00000259786, ENSG00000259788, ENSG00000259799, ENSG00000259815, ENSG00000259821, ENSG00000259826, ENSG00000259827, ENSG00000259832, ENSG00000259839, ENSG00000259843, ENSG00000259848, ENSG00000259863, ENSG00000259864, ENSG00000259867, ENSG00000259869, ENSG00000259874, ENSG00000259898,
ENSG00000259900, ENSG00000259905, ENSG00000259910, ENSG00000259917, ENSG00000259918, ENSG00000259923, ENSG00000259924, ENSG00000259929, ENSG00000259931, ENSG00000259943, ENSG00000259950, ENSG00000259953, ENSG00000259957, ENSG00000259963, ENSG00000259971, ENSG00000259983, ENSG00000259984, ENSG00000259987, ENSG00000259996, ENSG00000260000, ENSG00000260005, ENSG00000260007, ENSG00000260012, ENSG00000260014, ENSG00000260018,
ENSG00000260031, ENSG00000260037, ENSG00000260051, ENSG00000260057, ENSG00000260081, ENSG00000260082, ENSG00000260087, ENSG00000260093, ENSG00000260101, ENSG00000260103, ENSG00000260104, ENSG00000260109, ENSG00000260112, ENSG00000260123, ENSG00000260131, ENSG00000260148, ENSG00000260152, ENSG00000260156, ENSG00000260157, ENSG00000260159, ENSG00000260165, ENSG00000260170, ENSG00000260173, ENSG00000260174, ENSG00000260184,
ENSG00000260188, ENSG00000260209, ENSG00000260213, ENSG00000260219, ENSG00000260233, ENSG00000260234, ENSG00000260235, ENSG00000260239, ENSG00000260240, ENSG00000260247, ENSG00000260249, ENSG00000260265, ENSG00000260274, ENSG00000260275, ENSG00000260281, ENSG00000260282, ENSG00000260285, ENSG00000260289, ENSG00000260290, ENSG00000260317, ENSG00000260318, ENSG00000260328, ENSG00000260338, ENSG00000260341, ENSG00000260342,
ENSG00000260347, ENSG00000260352, ENSG00000260357, ENSG00000260375, ENSG00000260395, ENSG00000260403, ENSG00000260404, ENSG00000260405, ENSG00000260410, ENSG00000260411, ENSG00000260413, ENSG00000260420, ENSG00000260430, ENSG00000260440, ENSG00000260441, ENSG00000260443, ENSG00000260445, ENSG00000260455, ENSG00000260469, ENSG00000260472, ENSG00000260475, ENSG00000260479, ENSG00000260488, ENSG00000260493, ENSG00000260497,
ENSG00000260498, ENSG00000260519, ENSG00000260521, ENSG00000260522, ENSG00000260526, ENSG00000260537, ENSG00000260549, ENSG00000260565, ENSG00000260572, ENSG00000260576, ENSG00000260584, ENSG00000260590, ENSG00000260602, ENSG00000260608, ENSG00000260614, ENSG00000260622, ENSG00000260624, ENSG00000260641, ENSG00000260643, ENSG00000260650, ENSG00000260657, ENSG00000260658, ENSG00000260661, ENSG00000260664, ENSG00000260668,
ENSG00000260669, ENSG00000260678, ENSG00000260688, ENSG00000260702, ENSG00000260706, ENSG00000260714, ENSG00000260729, ENSG00000260735, ENSG00000260742, ENSG00000260746, ENSG00000260762, ENSG00000260765, ENSG00000260774, ENSG00000260776, ENSG00000260778, ENSG00000260782, ENSG00000260797, ENSG00000260803, ENSG00000260806, ENSG00000260812, ENSG00000260818, ENSG00000260828, ENSG00000260836, ENSG00000260837, ENSG00000260851,
ENSG00000260861, ENSG00000260870, ENSG00000260874, ENSG00000260877, ENSG00000260889, ENSG00000260892, ENSG00000260899, ENSG00000260900, ENSG00000260905, ENSG00000260908, ENSG00000260910, ENSG00000260914, ENSG00000260924, ENSG00000260927, ENSG00000260932, ENSG00000260943, ENSG00000260944, ENSG00000260990, ENSG00000260992, ENSG00000261002, ENSG00000261007, ENSG00000261017, ENSG00000261029, ENSG00000261045, ENSG00000261054,
ENSG00000261056, ENSG00000261057, ENSG00000261067, ENSG00000261071, ENSG00000261080, ENSG00000261084, ENSG00000261094, ENSG00000261102, ENSG00000261130, ENSG00000261147, ENSG00000261151, ENSG00000261190, ENSG00000261197, ENSG00000261199, ENSG00000261202, ENSG00000261208, ENSG00000261215, ENSG00000261220, ENSG00000261226, ENSG00000261227, ENSG00000261233, ENSG00000261235, ENSG00000261239, ENSG00000261242, ENSG00000261245,
ENSG00000261259, ENSG00000261263, ENSG00000261265, ENSG00000261278, ENSG00000261281, ENSG00000261299, ENSG00000261303, ENSG00000261326, ENSG00000261332, ENSG00000261333, ENSG00000261348, ENSG00000261349, ENSG00000261353, ENSG00000261356, ENSG00000261369, ENSG00000261395, ENSG00000261410, ENSG00000261416, ENSG00000261420, ENSG00000261423, ENSG00000261424, ENSG00000261427, ENSG00000261431, ENSG00000261437, ENSG00000261439,
ENSG00000261442, ENSG00000261448, ENSG00000261453, ENSG00000261458, ENSG00000261459, ENSG00000261461, ENSG00000261471, ENSG00000261472, ENSG00000261485, ENSG00000261487, ENSG00000261496, ENSG00000261514, ENSG00000261522, ENSG00000261548, ENSG00000261549, ENSG00000261553, ENSG00000261574, ENSG00000261575, ENSG00000261580, ENSG00000261588, ENSG00000261595, ENSG00000261604, ENSG00000261606, ENSG00000261608, ENSG00000261612,
ENSG00000261614, ENSG00000261618, ENSG00000261620, ENSG00000261628, ENSG00000261635, ENSG00000261637, ENSG00000261645, ENSG00000261647, ENSG00000261680, ENSG00000261691, ENSG00000261702, ENSG00000261714, ENSG00000261717, ENSG00000261719, ENSG00000261723, ENSG00000261730, ENSG00000261732, ENSG00000261759, ENSG00000261760, ENSG00000261761, ENSG00000261776, ENSG00000261793, ENSG00000261804, ENSG00000261811, ENSG00000261823,
ENSG00000261831, ENSG00000261832, ENSG00000261848, ENSG00000261864, ENSG00000261868, ENSG00000261882, ENSG00000261884, ENSG00000261886, ENSG00000261915, ENSG00000261965, ENSG00000262000, ENSG00000262001, ENSG00000262008, ENSG00000262067, ENSG00000262097, ENSG00000262099, ENSG00000262133, ENSG00000262140, ENSG00000262222, ENSG00000262262, ENSG00000262294, ENSG00000262302, ENSG00000262304, ENSG00000262316, ENSG00000262322,
ENSG00000262333, ENSG00000262352, ENSG00000262402, ENSG00000262408, ENSG00000262420, ENSG00000262434, ENSG00000262445, ENSG00000262470, ENSG00000262481, ENSG00000262518, ENSG00000262526, ENSG00000262561, ENSG00000262583, ENSG00000262587, ENSG00000262619, ENSG00000262623, ENSG00000262633, ENSG00000262636, ENSG00000262651, ENSG00000262660, ENSG00000262670, ENSG00000262678, ENSG00000262681, ENSG00000262691, ENSG00000262692,
ENSG00000262703, ENSG00000262708, ENSG00000262728, ENSG00000262759, ENSG00000262772, ENSG00000262777, ENSG00000262791, ENSG00000262801, ENSG00000262803, ENSG00000262810, ENSG00000262818, ENSG00000262831, ENSG00000262855, ENSG00000262879, ENSG00000262898, ENSG00000262903, ENSG00000262920, ENSG00000262953, ENSG00000262961, ENSG00000262990, ENSG00000263013, ENSG00000263020, ENSG00000263045, ENSG00000263063, ENSG00000263082,
ENSG00000263096, ENSG00000263125, ENSG00000263146, ENSG00000263154, ENSG00000263199, ENSG00000263212, ENSG00000263219, ENSG00000263237, ENSG00000263252, ENSG00000263293, ENSG00000263300, ENSG00000263307, ENSG00000263312, ENSG00000263326, ENSG00000263343, ENSG00000263345, ENSG00000263366, ENSG00000263370, ENSG00000263433, ENSG00000263453, ENSG00000263460, ENSG00000263482, ENSG00000263505, ENSG00000263551, ENSG00000263604,
ENSG00000263606, ENSG00000263620, ENSG00000263627, ENSG00000263648, ENSG00000263709, ENSG00000263729, ENSG00000263748, ENSG00000263787, ENSG00000263809, ENSG00000263829, ENSG00000263862, ENSG00000263873, ENSG00000263884, ENSG00000263917, ENSG00000263934, ENSG00000263958, ENSG00000263963, ENSG00000264000, ENSG00000264029, ENSG00000264031, ENSG00000264040, ENSG00000264057, ENSG00000264058, ENSG00000264061, ENSG00000264070,
ENSG00000264093, ENSG00000264116, ENSG00000264138, ENSG00000264145, ENSG00000264148, ENSG00000264176, ENSG00000264187, ENSG00000264189, ENSG00000264193, ENSG00000264245, ENSG00000264289, ENSG00000264296, ENSG00000264300, ENSG00000264324, ENSG00000264340, ENSG00000264345, ENSG00000264373, ENSG00000264404, ENSG00000264431, ENSG00000264443, ENSG00000264444, ENSG00000264458, ENSG00000264488, ENSG00000264503, ENSG00000264527,
ENSG00000264538, ENSG00000264545, ENSG00000264570, ENSG00000264575, ENSG00000264589, ENSG00000264630, ENSG00000264644, ENSG00000264655, ENSG00000264659, ENSG00000264662, ENSG00000264668, ENSG00000264714, ENSG00000264772, ENSG00000264775, ENSG00000264801, ENSG00000264813, ENSG00000264834, ENSG00000264845, ENSG00000264860, ENSG00000264874, ENSG00000264914, ENSG00000264920, ENSG00000264930, ENSG00000264943, ENSG00000264970,
ENSG00000265008, ENSG00000265015, ENSG00000265028, ENSG00000265031, ENSG00000265038, ENSG00000265099, ENSG00000265118, ENSG00000265125, ENSG00000265126, ENSG00000265136, ENSG00000265168, ENSG00000265179, ENSG00000265233, ENSG00000265257, ENSG00000265261, ENSG00000265262, ENSG00000265293, ENSG00000265303, ENSG00000265313, ENSG00000265342, ENSG00000265356, ENSG00000265401, ENSG00000265415, ENSG00000265421, ENSG00000265437,
ENSG00000265451, ENSG00000265453, ENSG00000265460, ENSG00000265469, ENSG00000265472, ENSG00000265545, ENSG00000265574, ENSG00000265593, ENSG00000265614, ENSG00000265626, ENSG00000265690, ENSG00000265698, ENSG00000265743, ENSG00000265758, ENSG00000265794, ENSG00000265798, ENSG00000265799, ENSG00000265815, ENSG00000265818, ENSG00000265833, ENSG00000265853, ENSG00000265883, ENSG00000265888, ENSG00000265897, ENSG00000265907,
ENSG00000265934, ENSG00000265946, ENSG00000265982, ENSG00000266009, ENSG00000266013, ENSG00000266036, ENSG00000266042, ENSG00000266048, ENSG00000266050, ENSG00000266076, ENSG00000266079, ENSG00000266086, ENSG00000266117, ENSG00000266120, ENSG00000266149, ENSG00000266155, ENSG00000266181, ENSG00000266184, ENSG00000266202, ENSG00000266227, ENSG00000266256, ENSG00000266270, ENSG00000266289, ENSG00000266302, ENSG00000266304,
ENSG00000266312, ENSG00000266356, ENSG00000266364, ENSG00000266397, ENSG00000266416, ENSG00000266441, ENSG00000266445, ENSG00000266448, ENSG00000266473, ENSG00000266479, ENSG00000266486, ENSG00000266501, ENSG00000266527, ENSG00000266535, ENSG00000266537, ENSG00000266561, ENSG00000266575, ENSG00000266647, ENSG00000266648, ENSG00000266673, ENSG00000266707, ENSG00000266708, ENSG00000266718, ENSG00000266728, ENSG00000266786,
ENSG00000266806, ENSG00000266818, ENSG00000266820, ENSG00000266824, ENSG00000266844, ENSG00000266865, ENSG00000266885, ENSG00000266891, ENSG00000266899, ENSG00000266904, ENSG00000266910, ENSG00000266913, ENSG00000266920, ENSG00000266929, ENSG00000266932, ENSG00000266933, ENSG00000266943, ENSG00000266950, ENSG00000266953, ENSG00000266954, ENSG00000266955, ENSG00000266960, ENSG00000266969, ENSG00000266973, ENSG00000266981,
ENSG00000266984, ENSG00000266988, ENSG00000266989, ENSG00000266994, ENSG00000266995, ENSG00000266997, ENSG00000267001, ENSG00000267002, ENSG00000267019, ENSG00000267022, ENSG00000267032, ENSG00000267036, ENSG00000267046, ENSG00000267047, ENSG00000267048, ENSG00000267059, ENSG00000267063, ENSG00000267076, ENSG00000267084, ENSG00000267097, ENSG00000267110, ENSG00000267116, ENSG00000267120, ENSG00000267121, ENSG00000267129,
ENSG00000267135, ENSG00000267140, ENSG00000267142, ENSG00000267144, ENSG00000267145, ENSG00000267147, ENSG00000267150, ENSG00000267153, ENSG00000267157, ENSG00000267162, ENSG00000267165, ENSG00000267166, ENSG00000267168, ENSG00000267173, ENSG00000267174, ENSG00000267179, ENSG00000267180, ENSG00000267184, ENSG00000267188, ENSG00000267191, ENSG00000267194, ENSG00000267199, ENSG00000267203, ENSG00000267209, ENSG00000267220,
ENSG00000267228, ENSG00000267239, ENSG00000267241, ENSG00000267245, ENSG00000267261, ENSG00000267264, ENSG00000267265, ENSG00000267268, ENSG00000267269, ENSG00000267278, ENSG00000267280, ENSG00000267282, ENSG00000267287, ENSG00000267292, ENSG00000267299, ENSG00000267303, ENSG00000267312, ENSG00000267314, ENSG00000267315, ENSG00000267318, ENSG00000267319, ENSG00000267321, ENSG00000267322, ENSG00000267324, ENSG00000267325,
ENSG00000267332, ENSG00000267333, ENSG00000267334, ENSG00000267335, ENSG00000267336, ENSG00000267340, ENSG00000267346, ENSG00000267348, ENSG00000267352, ENSG00000267355, ENSG00000267360, ENSG00000267375, ENSG00000267376, ENSG00000267383, ENSG00000267384, ENSG00000267385, ENSG00000267395, ENSG00000267396, ENSG00000267398, ENSG00000267408, ENSG00000267409, ENSG00000267415, ENSG00000267416, ENSG00000267417, ENSG00000267418,
ENSG00000267422, ENSG00000267426, ENSG00000267432, ENSG00000267433, ENSG00000267436, ENSG00000267441, ENSG00000267446, ENSG00000267452, ENSG00000267456, ENSG00000267463, ENSG00000267471, ENSG00000267472, ENSG00000267475, ENSG00000267477, ENSG00000267487, ENSG00000267490, ENSG00000267500, ENSG00000267506, ENSG00000267507, ENSG00000267512, ENSG00000267517, ENSG00000267518, ENSG00000267519, ENSG00000267526, ENSG00000267530,
ENSG00000267532, ENSG00000267533, ENSG00000267552, ENSG00000267559, ENSG00000267561, ENSG00000267570, ENSG00000267581, ENSG00000267582, ENSG00000267590, ENSG00000267591, ENSG00000267592, ENSG00000267594, ENSG00000267595, ENSG00000267598, ENSG00000267599, ENSG00000267604, ENSG00000267611, ENSG00000267618, ENSG00000267620, ENSG00000267623, ENSG00000267624, ENSG00000267628, ENSG00000267629, ENSG00000267630, ENSG00000267640,
ENSG00000267642, ENSG00000267648, ENSG00000267653, ENSG00000267654, ENSG00000267656, ENSG00000267658, ENSG00000267661, ENSG00000267676, ENSG00000267678, ENSG00000267681, ENSG00000267689, ENSG00000267692, ENSG00000267693, ENSG00000267699, ENSG00000267706, ENSG00000267712, ENSG00000267716, ENSG00000267717, ENSG00000267725, ENSG00000267733, ENSG00000267736, ENSG00000267737, ENSG00000267740, ENSG00000267742, ENSG00000267744,
ENSG00000267748, ENSG00000267750, ENSG00000267751, ENSG00000267756, ENSG00000267760, ENSG00000267765, ENSG00000267767, ENSG00000267768, ENSG00000267773, ENSG00000267775, ENSG00000267778, ENSG00000267779, ENSG00000267786, ENSG00000267794, ENSG00000267799, ENSG00000267827, ENSG00000267852, ENSG00000267858, ENSG00000267895, ENSG00000267905, ENSG00000267924, ENSG00000267952, ENSG00000267980, ENSG00000267986, ENSG00000267990,
ENSG00000268034, ENSG00000268049, ENSG00000268061, ENSG00000268080, ENSG00000268083, ENSG00000268088, ENSG00000268100, ENSG00000268107, ENSG00000268133, ENSG00000268140, ENSG00000268148, ENSG00000268149, ENSG00000268153, ENSG00000268157, ENSG00000268163, ENSG00000268173, ENSG00000268186, ENSG00000268187, ENSG00000268205, ENSG00000268230, ENSG00000268266, ENSG00000268267, ENSG00000268272, ENSG00000268279, ENSG00000268282,
ENSG00000268336, ENSG00000268361, ENSG00000268364, ENSG00000268379, ENSG00000268400, ENSG00000268401, ENSG00000268412, ENSG00000268434, ENSG00000268455, ENSG00000268505, ENSG00000268510, ENSG00000268518, ENSG00000268543, ENSG00000268560, ENSG00000268564, ENSG00000268581, ENSG00000268582, ENSG00000268595, ENSG00000268614, ENSG00000268620, ENSG00000268643, ENSG00000268660, ENSG00000268711, ENSG00000268723, ENSG00000268729

Factor: FOXA1 (forkhead box A1)
